PMC5189935-pmed.1002201.s013.xlsx-HR-HER2- Amplification-1Q21 2 ERBB2
Homo sapiens, Enrichr library Rummagene kinases

Study: PMC5189935
Set type: gene sets mined from supplementary tables of open-access papers
Resource: https://rummagene.com/

Genes (26):
- BOLA1 (bolA family member 1)
- FCGR1A (Fc gamma receptor Ia)
- FCGR1BP (Fc gamma receptor Ib, pseudogene)
- H2AC18 (H2A clustered histone 18)
- H2AC19 (H2A clustered histone 19)
- H2AC20 (H2A clustered histone 20)
- H2AC21 (H2A clustered histone 21)
- H2BC18 (H2B clustered histone 18)
- H3C13 (H3 clustered histone 13)
- H3C14 (H3 clustered histone 14)
- H3C15 (H3 clustered histone 15)
- H4C1 (H4 clustered histone 1)
- H4C11 (H4 clustered histone 11)
- H4C12 (H4 clustered histone 12)
- H4C13 (H4 clustered histone 13)
- H4C14 (H4 clustered histone 14)
- H4C15 (H4 clustered histone 15)
- H4C16 (H4 histone 16)
- H4C2 (H4 clustered histone 2)
- H4C3 (H4 clustered histone 3)
- H4C4 (H4 clustered histone 4)
- H4C5 (H4 clustered histone 5)
- H4C6 (H4 clustered histone 6)
- H4C8 (H4 clustered histone 8)
- H4C9 (H4 clustered histone 9)
- SV2A (synaptic vesicle glycoprotein 2A)
